Organism: Mus musculus
Source: MSigDB 2026.2.Mm, Mammalian Phenotype Ontology

Members (40):
Socs3 Raf1 Bltp2 Hsf1 Plac1 Chp1 Gmeb2 Kctd5 Phlda2 Alg3 Egfr Adam17 Urm1 Nodal Rbpj C3 Spty2d1 Senp2 Sp3 Ncoa6 Nrk Csf2 Elavl1 Arid1a Mapk14
Gjb3 Rprd2 Hsd17b2 Got2 Baiap2 Zmym2 Ppox Erf Arpc1a Jup Cited1 Ptp4a2 Akt1 Csde1 Ddx3x

Set: MP_ABNORMAL_SPONGIOTROPHOBLAST_SIZE
anomaly in the size of the middle layer of the placenta between the outermost giant cells and the innermost labyrinth layer; it has a structural role and also produces several layer-specific secreted factors
Exact source: MP:0012097
